# actin filament

Organism: Schizosaccharomyces pombe
Source: Gene Ontology annotations
Aspect: cellular component
Evidence codes: IBA biological aspect of ancestor; IDA direct assay; TAS traceable author statement

A filamentous structure formed of a two-stranded helical polymer of the protein actin and associated proteins. Actin filaments are a major component of the contractile apparatus of skeletal muscle and the microfilaments of the cytoskeleton of eukaryotic cells. The filaments, comprising polymerized globular actin molecules, appear as flexible structures with a diameter of 5-9 nm. They are organized into a variety of linear bundles, two-dimensional networks, and three dimensional gels. In the cytoskeleton they are most highly concentrated in the cortex of the cell just beneath the plasma membrane.

Genes annotated directly (6):
- abp1 (cofilin/tropomyosin family protein abp1): colocalizes with, IBA
- act1 (actin): is active in, TAS PMID:10547441
- cdc8 (tropomyosin): is active in, IDA (existence overlaps mitotic interphase) PMID:20807799; IBA
- crn1 (coronin Crn1): is active in, IBA
- fim1 (fimbrin): is active in, IBA
- twf1 (twinfilin): is active in, IBA

Identifier: GO:0005884
Synonyms: microfilament
Parent terms: is a polymeric cytoskeletal fiber; part of actin cytoskeleton
